Organism: Homo sapiens
Source: Harmonizome dataset HMDB Metabolites of Enzymes
Set type: metabolite
Association: protein-metabolite associations by manual literature curation
Measurement: association by literature curation

Genes (34):
PNPLA3, LPL, LIPA, SLC27A1, MTTP, PNPLA4, CEL, CPT2, CES1, MGLL, MOGAT2, PLB1, APOA1, APOB, CPT1B, CETP, APOA5, LIPC, LIPE, PNLIP, MOGAT1, P4HB, APOA4, PNLIPRP2, APOC3,
LIPG, DGAT2, APOE, PNLIPRP1, LIPF, CPT1A, MOGAT3, CD36, DGAT1

Set: TG(22:2(13Z,16Z)/18:4(6Z,9Z,12Z,15Z)/22:5(4Z,7Z,10Z,13Z,16Z))
Link: http://www.hmdb.ca/metabolites/HMDB54583
